Organism: Mus musculus
Source: Gene Ontology annotations
Aspect: biological process
Evidence codes: IDA direct assay; IMP mutant phenotype; ISO sequence orthology

Genes annotated directly (4):
- Glrx (glutaredoxin): involved in, ISO
- Lrp1 (low density lipoprotein receptor-related protein 1): involved in, IMP PMID:19742316
- Myocd (myocardin): involved in, IDA (negatively regulates vascular associated smooth muscle cell migration) PMID:23825366
- Ptpn2 (protein tyrosine phosphatase, non-receptor type 2): involved in, IMP PMID:14966296

GO term: negative regulation of platelet-derived growth factor receptor-beta signaling pathway
Any process that stops, prevents or reduces the frequency, rate or extent of platelet-derived growth factor receptor-beta signaling pathway.
Identifier: GO:2000587
Synonyms: negative regulation of betaPDGF receptor signaling pathway; negative regulation of PDGF receptor-beta signaling pathway; negative regulation of PDGFR-beta signaling pathway; negative regulation of platelet-derived growth factor receptor-beta signalling pathway
Parent terms: is a negative regulation of platelet-derived growth factor receptor signaling pathway; is a regulation of platelet-derived growth factor receptor-beta signaling pathway
Regulates: negatively regulates platelet-derived growth factor receptor-beta signaling pathway
